Set: Internode region of axon
Species: Homo sapiens
Database: Enrichr library Jensen COMPARTMENTS
Set type: proteins located in a subcellular compartment
Resource: http://compartments.jensenlab.org/

Genes (65):
ACAA1, ACAA2, AHCY, ANK3, ARAF, BDKRB2, BRIX1, CADM1, CADM3, CADM4, CCNH, CDC5L, CISH, CNTN2, CNTNAP1, CNTNAP2, DEGS1, DLG2, EIF1, EIF4A3, EPB41, EPB41L2, EPB41L3, EPX, FASTK,
FLNB, FLOT1, GAL3ST1, GALC, GLA, GLDN, GYPC, ID1, KCNA1, KCNA2, KCNQ2, LPO, MAF, MAG, MARCHF7, MEOX2, MPHOSPH6, MT-ND2, NFASC, NHERF1, NRCAM, PMP22, POLR2B, PPA1, PRF1,
PRX, RBM8A, SCN10A, SCN8A, SEPHS2, SEPTIN11, SEPTIN6, SLC13A4, SLC17A5, SPTBN1, SPTBN4, STAC3, TPO, UGP2, XK
